CDK15
Homo sapiens, Enrichr library BioPlex 2017

Set type: proteins that physically interact with the named protein or belong to its complex
Resource: http://bioplex.hms.harvard.edu/

Genes (86):
A2ML1, ACP3, ACP7, AKR1B10, ALDH1A3, ANKRD22, ANXA8L1, APOBEC3A, ARHGAP1, C3, CALML3, CALML5, CAPG, CDK18, CPA4, CRABP2, CRYBG1, DSP, ENDOU, EPPK1, EPS8L1, EVPL, FCHSD1, FGG, FKBP5,
H3-7, HAL, HMGCS1, HMOX1, HSP90AA1, HSP90AA5P, HSP90AB3P, HSP90AB4P, IGHG1, IGHG2, IGKC, IL18, IL1RN, IL36G, IL36RN, IQGAP1, IVL, KLK10, KLK7, LTF, MACROH2A1, ME1, NARS1, NCCRP1, NDRG1,
NDRG2, NIBAN2, ORM1, PKP3, PLA2G4E, POF1B, PPL, PSME1, PSME2, PYCARD, RAB25, RNASE7, S100A7, S100A7A, SBSN, SDR16C5, SERPINA3, SERPINB1, SERPINB3, SERPINB4, SERPINB5, SERPINB7, SERPINB8, SQOR, STAT3,
SULT2B1, TGM1, TGM3, TJP2, TMEM40, TREX2, TRIM25, TRIM29, TYMP, UGT1A9, ZNF185
